Gli1 (GLI-Kruppel family member GLI1)
Mus musculus, TFLink, small- and large-scale evidence

Targets (237):
Myf5, Camkv, Rbm15b, Nup153, Prpf6, Rasgrp2, Psmd11, Prokr2, Nmnat3, Prkcsh, Pdap1, Fam174c, Gse1, Znrf1, Fntb, Iqsec1, Zfp13, Nup85, Cenatac, Gm10721, Uaca, Cckar, Mmgt2, Ccdc30, Ptch1,
Tmem256, Slc6a16, Slc12a4, Slit3, Extl3, P2rx3, Togaram1, Ndufs8, Nck2, Tomm70a, Mrpl37, Foxm1, Aktip, Odad3, Agtpbp1, Comtd1, Slc25a53, Adam5, Ntn3, Cdca5, Anapc5, Hdlbp, Sash1, Bud31, Smox,
Scarb1, Ctsa, Hdx, Pura, Uqcr10, Snapc4, Tle3, Batf3, Amt, Camk2n1, Kat5, Ncor2, Septin2, Yme1l1, Arhgap12, Cep131, Stx5a, Ptch2, Gpd1l, Nuf2, Gm11168, Rusc1, Cnnm2, Scmh1, Smpd3,
Lyrm7, Slc16a9, Cpsf4l, Rab34, Gramd1b, Gli1, Nkx2-9, Atp10d, Nfrkb, Lrrc27, Has2, Snapc3, Twf2, Zfp169, Nectin2, Fancd2os, Sdad1, Ntaq1, Hck, Nusap1, Armc8, Pfas, Mpz, Patz1, Eif2b2,
Septin10, Rab3ip, Slc75a1, Hyal1, Nin, Slc25a39, Ndufs3, Vps13d, Ckb, Ube2w, Mastl, Lrrc75a, Pold1, Shh, Cox4i1, Adamts1, Pnkp, Igsf9, Psmd5, Runx3, Wbp1l, Smarcd2, Mkx, Cry2, Pxylp1,
Cdh1, Cfap97, Rab13, Gtf2ird1, Mtss2, Oip5, Dleu7, Pdgfra, Emc3, Rps27, Fam110d, Mon1b, Ccdc63, Tomm40l, Cenpu, Ltbp1, Foxa2, Zscan12, Ablim1, Tsen54, Trrap, Arl15, Rpl18, Pitpnc1, Gnb2,
Pafah1b3, Thrap3, Sema4b, H2ac18, Rps26, Cibar2, Jarid2, Gm10717, Bcar3, Ntrk2, Nlgn2, Caskin2, Anks3, Scaf1, Fut10, Tbc1d24, Rps27a, Sowahc, Ssrp1, Gm20715, Limk2, Klhl28, Hoxa2, Sdhc, Epo,
Nkiras1, Pah, Ensa, Ercc6l2, Glul, Aldh16a1, Kars1, Sphk2, Kbtbd4, Teddm2, Prrg4, Nhlh1, Tmem140, Uba2, Gm10722, Zmat5, Rnf130, Fra10ac1, Pimreg, Lonrf1, Skp2, Nnt, Mok, Runx2, Washc2,
Zfpl1, B4gat1, Snrpa, Fancd2, A830005F24Rik, Gstm1, Bbs2, Stk35, Gm10720, Tgif1, Usp2, Tmem64, Rpl8, Sfi1, Cabyr, Luc7l2, Rtf1, Igsf3, Cep112, Gm10719, Cnot1, Uspl1, Cyb5rl, B230307C23Rik, Adck1,
Plxnb1, Mcemp1, Rbm47, Syne3, Cdk6, Jpt1, Blmh, Chd9, Slc5a5, Atg101, Gm10715, N4bp2l2
